# Abnormal Male Genitalia Morphology MP:0009198

Organism: Mus musculus
Source: Enrichr library MGI Mammalian Phenotype Level 4 2024
Set type: genes associated with a phenotype
Resource: http://www.informatics.jax.org/

Genes (9):
Fkbp4, Ddx19b, Shisa6, Abca13, Zfp503, Cyp17a1, Cnot3, Mzb1, Hspb2
